Organism: Homo sapiens
Source: ChEA3 tissue library, circulatory
Content: genes co-expressed with the factor in samples of this tissue

Co-expressed genes (300):
EIF3D CCT3 PHF5A YARS2 HACL1 STOML2 MRPL9 MRM3 ZNF30 CCT4 PHB2 CCT7 EFTUD2 NUP93 C1QBP RCC1 CCT6A EIF4A1 GID8 XRCC6 ADSL ACTG1 CCT5 PRMT1 DYNC2I2
SAE1 KARS1 UNG BUD13 DDX23 CIAPIN1 PGBD1 MRGBP IDH3B RPLP0 CCT2 TRIM28 SAAL1 TUFM ACTR5 SSRP1 MRPL11 EIF3B ALYREF RCC1L EIF2B5 PPIA COQ9 DUS3L COPS3
RPL7A FTSJ3 RRP36 EXOSC10 RPS5 ILF2 NONO BRMS1 KBTBD4 DDX28 RACK1 SEPHS1 RTCB PAFAH1B3 PRPF6 PUF60 PDCD2 TARBP2 UQCRC1 TEAD4 DRG1 RPS2 RPUSD4 USP39 PHB1
TFIP11 PPP1CA SNRPB RPL18 DDX56 PPP1R8 CCT8 NUP88 KDM1A PPP5C POLD1 DDX54 EEF1G MCM5 POLR2H RPS10 MRPS7 RUVBL2 WDR5 MCM2 TAF6L NECAP2 TCP1 PPM1G LSG1
PES1 WDR46 SCCPDH RPSA PSMC3 EIF4H XRCC5 GPATCH3 SDHA RNF220 YJU2 PWP1 ERCC3 ARFGAP2 GEMIN4 NPM3 SF3B3 SLC35B1 TRAF4 MCM7 PMF1 RBM10 IFT52 TDRKH PDCD2L
SAPCD2 GSDMD PSMB7 ZW10 PSMD4 EIF3C RPL11 DHX16 TRAP1 NAPRT SLC25A3 GRK6 DDX19B MIIP C19orf48P ZNF263 SMARCB1 ANAPC7 UBAC1 MBD3 STIP1 FLII LSM2 CSTF2 NOP56
VARS2 MCRS1 MTFP1 YTHDF2 JADE3 MRPL49 UCK2 HNRNPF GPX4 NUP85 ARF5 RPL19 CYC1 ZSCAN21 RAN MSH2 ABCF2 LDHB DTYMK MAF1 CDC45 POC1A DDX39A CDCA4 R3HCC1
SMG5 POLR2C ZSCAN16 EIF3M RUVBL1 VCP DERA RTF2 MRPS15 CCAR2 CLPTM1L DPH2 ATP5PB THOC6 TMEM106C LIG1 THAP11 DHX30 DCTPP1 RPL5 EZH2 RPS7 EVA1A WRAP73 PCNA
RPL10A ARMC6 UBTF SLC35F2 NTHL1 RPL17 NELFCD CTD-2116N17.1 IFRD2 PSMA7 CPNE1 NSMCE4A MRPL37 PEX16 CDC34 CPSF4 NDUFV1 RPS11 NELFB ATP5F1B VPS72 DRG2 DHX38 EMC9 SPOUT1
SF3A3 PPP2R5D GRWD1 GOT2 DHX9 CDC25C DEF8 CFL1 DDX39B E2F4 DCTN2 HDAC1 SHPK AHCY CYB5B MCM3 ZCCHC3 AUP1 DCLRE1A RPUSD1 ECHS1 PQBP1 RITA1 GALE RHNO1
TACO1 CENPN CCNF CD2BP2 PSMB4 L3MBTL2 RPL8 CCDC17 NUDT2 DNAJC9 TOP1MT ELAC2 AURKB CDC20 FPGS THOP1 EIF3I HTRA2 TGM4 SART1 CHMP1A MAIP1 USP5 ENO1 CLTA
GPRIN1 FRMD8 CXXC1 GPN1 CTNNBL1 DKC1 STK11 BOD1 URM1 PAQR4 ETNK2 BOP1 PAIP1 IST1 PSMD13 LAS1L ZNF511 ATAD3A PRELID1 KAT5 AXIN1 ACTL6A CDC25A CFAP20 NARS2

Transcription factor: ZNF77 (zinc finger protein 77)
